Gene set: PMC8346571-41467 2021 25105 MOESM7 ESM.xlsx-m6A up-Unnamed 3
Species: Homo sapiens
Database: Enrichr library Rummagene signatures
Study: PMC8346571
Set type: gene sets mined from supplementary tables of open-access papers
Resource: https://rummagene.com/

Labelled up (564):
SCO2, PXT1, IKBKG, DRC9, LMBRD2, TOM1, CCDC71L, POLQ, NDUFC1, PUS3, RBM45, TOP3A, PTPDC1, SNRNP35, CHD7, H1-0, HARBI1, PAK3, ZBTB24, CDK16, USP38, SLCO4A1, THBS4, NAT2, CLP1,
KAT14, WDR36, CFLAR, NCDN, DNTTIP2, INCENP, GOSR1, SMN2, SH2D4A, TPRA1, KLHL42, UBE2I, DSN1, TBC1D24, RAB21, RPL36AL, TRIM56, MRAS, TRAM1L1, PLPP7, USP44, SENP6, RTN1, CSNK1G3, EBAG9,
ZNF687, MECOM, CDO1, SNX9, PIK3R1, MIOS, FBXL16, ZBTB45, POM121, ALKBH2, DGLUCY, METTL2A, PNO1, GSKIP, SULT1C3, FASTKD5, ZNF280B, SLC35G2, DOCK4, ENDOV, AMMECR1, MED17, TNFRSF10C, LEPROT, ELF1,
GNAI1, SLC61A1, TMEM165, CFAP210, LRRC28, DUSP4, PTER, XYLB, DUS4L, RUNX3, DTX3, CDC42EP4, TRIP11, PRMT6, SOX21, MYNN, SLC26A2, PI4KB, TMEM267, PDSS2, MDM2, GNG11, TLNRD1, EFL1, IGBP1,
TLCD5, LOX, ERC1, TMEM80, FAS, CHAMP1, ZXDB, MADD, BANF1, FAM43A, IGBP1C, MTERF3, RAB40C, LRRC45, SPRY1, RAB9A, AMD1, VCAN, KDM8, ASB6, ZMYND11, SLC35C1, MED11, GP1BB, CHST14,
CYB561A3, GTF3C4, AQP11, ZNF518A, SKIL, ZNF260, IFT46, PRSS23, CYREN, MCM2, SMPD1, ENPP4, FIGNL1, MRPL36, GPN1, ZDHHC5, SLC67A2, MRPS24, USP24, TIMM21, DNAJC28, ISG20L2, ZNF7, SMN1, MPHOSPH6,
TM2D2, PIDD1, FIBIN, APOL2, NTPCR, VPS26B, TBC1D31, DDI2, DPYSL2, PPP1R12A, CDC42EP2, ZNF629, SOCS2, NAT1, BAZ2B, ZFHX3, EEFSEC, GEMIN4, SMIM12, GPRIN1, GLCE, PIGC, PGM1, FBXO46, MPHOSPH10,
SNX18, KBTBD8, GZF1, OPN3, PGM3, CBLL2, SLC39A3, PRTG, MMP17, RLF, WDR53, TMEM115, SALL1, MDH1B, EOMES, P2RY1, SLC19A3, RHBDD1, GEN1, GPR176, GALNT9, CHMP3, ANKHD1, CCDC89, REEP4,
BMPR2, ARHGAP31, NCEH1, SLC39A14, TSPAN5, PPM1K, ALKBH4, WHAMM, WDR81, METTL2B, DCUN1D5, DHFR, SLC25A5, TMEM69, PDE3B, MTA2, CNOT10, KCTD11, FLVCR2, SFT2D2, SYN1, MTRFR, AKT1S1, MOCS3, RANGAP1,
ROCK2, SYPL2, TMUB2, DTYMK, MAP6D1, TANGO2, POM121B, MTERF1, LYSMD4, FAM120A, WDR73, PIGW, MMP15, SRGAP3, MGARP, PIP5K1A, LCMT2, DHX34, MACIR, EIF5, SLC27A6, VPS13C, TAF4, ZBTB38, SYTL2,
HOXB7, HEXIM1, MRPS17, RNF103-CHMP3, ZNF239, MAN2A1, TUSC1, PHF7, FGF2, IQCK, RPL36A, ATP2C1, DMC1, UBTD2, ZSWIM9, TAF11, ZNF263, SHISA8, ACADL, IGF2BP1, MCUR1, DTX2, SAMD15, TENT5A, HASPIN,
MGA, DHFR2, AKTIP, RIMBP3, TRIAP1, PTEN, CLCN6, TST, RELL2, TK2, PISD, TEX2, CAMK2D, MARVELD2, WRAP53, EIF3B, PCDH18, FICD, SCAND1, RNPC3, ZC2HC1C, ZNF786, DNAAF10, ZC3H10, ACTRT3,
PRPF31, SHF, INTS10, VHL, PTGES2, SAC3D1, SLC16A2, NBEAL1, SETMAR, GAS2L1, MIEF1, COG5, SULT1C4, SMUG1, DNAAF2, ZNF268, MRPS16, SLC37A1, MTERF2, TTC27, CEBPB, S1PR3, ELOA, QRFPR, MIXL1,
PAX3, PSMA1, RMDN2, COMMD7, ARMC5, COPRS, GPRIN3, PDP1, ZNF646, TTC23, HPS1, FZD2, ESCO2, JMJD4, SIMC1, PIGM, ZKSCAN4, FKBP14, TCEAL8, SLC13A4, CAMSAP3, ZC3H18, PAK1IP1, CBLL1, POLG2,
TAF5, MTUS1, DICER1, TMEM131, METTL18, LRBA, SPRYD4, RHOG, MAP3K11, DACH2, SLAIN2, CARF, TNFRSF10B, PLK1, PDP2, MOK, TFIP11, CLDN12, AKIRIN2, BAHD1, EGLN2, TSC22D1, FEZ2, KLHL31, ERCC6L,
SERPINI1, PHOSPHO2, UBQLN1, NEURL2, RPRM, SOCS6, CDK6, EN1, LIG4, ARGLU1, SLC22A5, EXO5, ARL4A, ARL4D, RPEL1, PEX11A, CFAP263, OXSM, MORN1, CDC42EP3, FAM120C, FEN1, MED7, HMGXB3, OXR1,
PPP2R5E, USP47, ZSWIM1, ZNF800, C1GALT1C1, ALX4, FRAT1, MON2, ZNF48, ACAD11, HPS6, APBB3, SLC10A3, IMP3, WDR6, IPO13, TEX9, NUAK1, RAB28, RPE, PIGB, ZXDC, SLC12A5, CASP8, ZYX,
DROSHA, ATAD2B, SLC25A46, ANKRD31, TNFRSF10A, CPNE1, ATF7IP, GALNTL6, GBE1, AHCYL2, ADM, TTF1, RNF128, TMEM184C, GTF2E1, PKDCC, PABPC4L, ABCD3, PPARA, FAT1, ANKEF1, MBLAC2, SIRAL2, THTPA, ZXDA,
TRMT10C, MEGF9, FANCG, MAP3K8, MAD1L1, GPR161, CHTF8, SNX14, BRCA2, AMIGO3, SEC16A, PJA1, RIMBP3B, HYAL2, MTRF1, SYNC, ZKSCAN3, ZNF484, PLK4, CAMKK1, BEX2, MCFD2, SOX13, B3GALT9, FJX1,
ZNF846, GCC1, KANK1, AMOTL1, SETD1A, OXGR1, CDPF1, GBA2, VMP1, EMC1, KNOP1, GDF7, CNPY2, BCL11A, OGFOD2, TRIM8, TACC1, GLT8D2, PHAX, ZNF174, KCNG3, PFKFB3, RXRG, KDM5A, INO80,
TRIM59, MYBBP1A, QKI, NFATC1, PDE4D, MTHFS, NEK11, DERPC, HDDC3, SLC35G1, EHD3, SLC25A51, TRMU, SLC49A4, NAP1L1, ZNF777, TMEM74, OMA1, RGS5, PORCN, ACAT2, SOX9, RIOX2, AAR2, GRK4,
COL13A1, ACBD6, POM121C, MTERF4, BEX1, MGAT1, PKD2, ITGA8, PAWR, ZFX, NDC80, APOL1, SLC33A2, BBS12, TNFRSF10D, BBS10, TSPYL4, WDR25, TYW2, ANKHD1-EIF4EBP3, SLC25A52, ZBTB25, RIMBP3C, ANK3, SKIDA1,
HOXD8, CNST, DNAI4, RELCH, HIRA, ALG6, MAP3K13, DERL1, PRNP, GPX8, HID1, GEMIN6, TYSND1, ITPRIPL2
